# AP-2 adaptor complex binding (GO:0035612)

Organism: Mus musculus
Source: miEAA, GO Annotations indirect mature

microRNAs (39):
- mmu-miR-1199-5p
- mmu-miR-124-3p
- mmu-miR-129-1-3p
- mmu-miR-129-2-3p
- mmu-miR-136-5p
- mmu-miR-149-5p
- mmu-miR-15a-5p
- mmu-miR-17-5p
- mmu-miR-1896
- mmu-miR-1983
- mmu-miR-26a-5p
- mmu-miR-297a-5p
- mmu-miR-3087-3p
- mmu-miR-3098-5p
- mmu-miR-30a-5p
- mmu-miR-30b-5p
- mmu-miR-30c-5p
- mmu-miR-30d-5p
- mmu-miR-30e-5p
- mmu-miR-324-3p
- mmu-miR-329-3p
- mmu-miR-340-5p
- mmu-miR-3470b
- mmu-miR-3471
- mmu-miR-362-3p
- mmu-miR-362-5p
- mmu-miR-384-5p
- mmu-miR-412-3p
- mmu-miR-451a
- mmu-miR-466i-3p
- mmu-miR-466q
- mmu-miR-500-3p
- mmu-miR-501-3p
- mmu-miR-541-5p
- mmu-miR-543-3p
- mmu-miR-574-5p
- mmu-miR-712-5p
- mmu-miR-7b-5p
- mmu-miR-9-5p
